regulation of plasma membrane organization
Bos taurus, Gene Ontology annotations

Any process that modulates the frequency, rate or extent of plasma membrane organization.

Identifier: GO:1903729
Synonyms: regulation of plasma membrane organisation
Parent terms: is a regulation of cellular component organization
Regulates: regulates plasma membrane organization
Child terms with annotated genes: regulation of membrane tubulation (3); regulation of plasma membrane raft polarization (1); regulation of plasma membrane repair (1)
Aspect: biological process
Evidence codes: IEA electronic annotation

Genes annotated directly (1):
- ATP8B1 (ATPase phospholipid transporting 8B1): involved in, IEA

Further genes annotated to more specific terms (5):
- ASAP1 (ArfGAP with SH3 domain, ankyrin repeat and PH domain 1)
- ATP10A (ATPase phospholipid transporting 10A (putative))
- GSN (gelsolin)
- MYH9 (myosin heavy chain 9)
- PRPH2 (peripherin 2)
